Increased circulating procalcitonin concentration
Homo sapiens, Human Phenotype Ontology gene annotations

An elevated concentration of procalcitonin in the blood circulation.

Identifier: HP:0032308
Synonyms: Increased circulating procalcitonin level
Parent terms: is a Abnormal circulating calcium-phosphate regulating hormone concentration

Genes with this phenotype in their diseases (2):
- ADORA2A (adenosine A2a receptor): Acute encephalopathy with biphasic seizures and late reduced diffusion (ORPHA:363549, frequent)
- AK2 (adenylate kinase 2): reticular dysgenesis (OMIM:267500, 1/1)
